Organism: Mus musculus
Source: Gene Ontology annotations
Aspect: molecular function
Evidence codes: IBA biological aspect of ancestor; IDA direct assay; IEA electronic annotation; ISO sequence orthology; ISS sequence or structural similarity; TAS traceable author statement

Genes annotated directly (9):
- Dio1 (deiodinase, iodothyronine, type I): enables, IDA (occurs in liver) PMID:8419134
- Gpx3 (glutathione peroxidase 3): enables, ISS; IBA; ISO; IEA
- Gpx4 (glutathione peroxidase 4): enables, ISO; IEA
- Prdx2 (peroxiredoxin 2): enables, TAS PMID:9792801
- Rph3a (rabphilin 3A): enables, ISS; ISO
- Selenbp1: enables, TAS PMID:2225343; IEA
- Selenbp2: enables, IEA
- Selenof (selenoprotein F): enables, ISO
- Selenop (selenoprotein P): enables, IDA PMID:12574155; IEA

GO term: selenium binding
Binding to a selenium (Se) ion.
Identifier: GO:0008430
Parent terms: is a small molecule binding
